Relations of Homo sapiens AAK1 in MSigDB transcription factor motif sets, through Pathway Commons

AAK1 has its expression controlled by CEBPG; ELK1; FOXO4; GABPA; GABPB2; HMGA1; IRF1; MAFG; MEF2A; MYOD1; NF1; NFE2L1; NR6A1; PAX4; POU2F1; POU3F2; REPIN1; SRF; STAT4; STAT5A; TCF12; TCF3; VSX1.